glycosyltransferase activity
Arabidopsis thaliana, Gene Ontology annotations

Catalysis of the transfer of a glycosyl group from one compound (donor) to another (acceptor).

Identifier: GO:0016757
Synonyms: transferase activity, transferring glycosyl groups; transglycosidase activity; transglycosylase activity
Parent terms: is a transferase activity
Child terms with annotated genes: UDP-glycosyltransferase activity (287); sialyltransferase activity (2); hexosyltransferase activity (387); pentosyltransferase activity (66); Kdo transferase activity (1)
Aspect: molecular function
Further genes annotated only to more specific terms: 335
Evidence codes: IBA biological aspect of ancestor; IDA direct assay; IEA electronic annotation; IGI genetic interaction; IMP mutant phenotype; ISS sequence or structural similarity

Genes annotated directly (23):
- CSLC5 (Cellulose-synthase-like C5): enables, IMP PMID:32737163; IBA; IEA
- AT3G57630 (exostosin family protein): enables, IDA PMID:28358137; IEA
- AT5G04500 (glycosyltransferase family protein 47): enables, IMP PMID:29760197; IEA
- AT5G05900 (UDP-Glycosyltransferase superfamily protein): enables, IDA PMID:37349988
- ARAD1 (Exostosin family protein): enables, IEA; ISS PMID:16377743
- QUA1 (Nucleotide-diphospho-sugar transferases superfamily protein): enables, IEA; IBA; ISS PMID:12368506
- AT4G37420 (glycosyltransferase family protein (DUF23)): enables, IBA; IEA
- MUR3 (Exostosin family protein): enables, IDA PMID:12837954; IEA
- AT5G40720 (C3H4 type zinc finger protein (DUF23)): enables, IBA; IEA
- CSLC12 (Cellulose-synthase-like C12): enables, IMP PMID:32737163; IBA; IEA
- SFR2 (Glycosyl hydrolase superfamily protein): enables, IDA PMID:27233750
- CSLC04 (Cellulose-synthase-like C4): enables, IMP PMID:32737163; IBA; IEA
- SEC (Tetratricopeptide repeat (TPR)-like superfamily protein): enables, IDA PMID:12136030; IEA; IBA; ISS PMID:12136030
- CSLC6 (Cellulose-synthase-like C6): enables, IMP PMID:32737163; IBA; IEA
- AT1G70630 (Nucleotide-diphospho-sugar transferase family protein): enables, IDA PMID:23396039; IEA; IBA
- GAUT11 (galacturonosyltransferase 11): enables, IDA PMID:30228108; IEA
- AT1G28240 (strawberry notch protein (DUF616)): enables, IGI with GAUT11 PMID:30228108; IMP PMID:30228108; IBA
- EPC1 (Nucleotide-diphospho-sugar transferases superfamily protein): enables, IMP PMID:27895225; IEA; IBA
- ATCSLC08 (Glycosyl transferase family 2 protein): enables, IMP PMID:32737163; IBA; IEA
- DGD1 (UDP-Glycosyltransferase superfamily protein): enables, IMP PMID:10973486; IEA
- CGL1 (alpha-1,3-mannosyl-glycoprotein beta-1,2-N-acetylglucosaminyltransferase): enables, IMP PMID:18768906
- RHS8 (root hair specific 8): enables, IMP PMID:23175743; IEA
- AT5G14550 (Core-2/I-branching beta-1,6-N-acetylglucosaminyltransferase family protein): enables, IDA PMID:38525472; IEA

Genes annotated directly: enables, IEA (126):
ALG12, ARAD2, AT1G08280, AT1G10880, AT1G11940, AT1G19710, AT1G21480, AT1G34270, AT1G51770, AT1G52420, AT1G53100, AT1G62305, AT1G67410, AT1G68470, AT1G73160, AT1G74680, AT1G75420, AT1G78800, AT1G80290, AT2G03370, AT2G19160, AT2G19880, AT2G22900, AT2G25260, AT2G29040,
AT2G31990, AT2G32750, AT2G37585, AT3G07380, AT3G07620, AT3G15940, AT3G21310, AT3G42180, AT3G45400, AT3G60990, AT4G13990, AT4G16745, AT4G19460, AT4G22580, AT4G30060, AT4G31350, AT4G32790, AT4G33600, AT4G37690, AT4G38040, AT4G38310, AT5G03795, AT5G11130, AT5G11610, AT5G13500,
AT5G14850, AT5G15050, AT5G16170, AT5G16890, AT5G19670, AT5G20260, AT5G25265, AT5G25310, AT5G25330, AT5G25820, AT5G25970, AT5G37000, AT5G39990, AT5G41250, AT5G48190, AT5G57270, ATSPS4F, CSLA14, DGD2, DPE1, EBS3, EDA5, F8H, FRA8, GATL10,
GATL2, GATL3, GATL4, GATL5, GATL6, GATL7, GAUT1, GAUT2, GBSS1, GolS1, GolS10, GolS2, GolS3, GolS5, GolS6, GT13, GT18, GUT1, GUT2, LEW3, LGT8, LGT9, PARVUS, PGSIP1, PGSIP2,
PGSIP4, PGSIP5, RRA1, RRA2, RRA3, SETH2, SPS1F, SPS2F, SPS3F, SQD2, SS1, STT3B, SUS1, SUS2, SUS3, SUS4, SUS5, SUS6, TRP1, XGD1, XT1, XT2, XXT3, XXT4, XXT5,
XYLT

Genes annotated directly: enables, IEA; IBA (38):
- AT1G10280 (Core-2/I-branching beta-1,6-N-acetylglucosaminyltransferase family protein)
- AT1G68380 (Core-2/I-branching beta-1,6-N-acetylglucosaminyltransferase family protein)
- AT1G68390 (Core-2/I-branching beta-1,6-N-acetylglucosaminyltransferase family protein)
- AT1G71070 (Core-2/I-branching beta-1,6-N-acetylglucosaminyltransferase family protein)
- AT1G73810 (Core-2/I-branching beta-1,6-N-acetylglucosaminyltransferase family protein)
- AT2G03360 (Glycosyltransferase family 61 protein)
- AT2G41640 (Glycosyltransferase family 61 protein)
- AT3G01720 (peptidyl serine alpha-galactosyltransferase)
- AT3G10320 (Glycosyltransferase family 61 protein)
- AT3G15350 (Core-2/I-branching beta-1,6-N-acetylglucosaminyltransferase family protein)
- AT3G18170 (Glycosyltransferase family 61 protein)
- AT3G18180 (Glycosyltransferase family 61 protein)
- AT3G24040 (Core-2/I-branching beta-1,6-N-acetylglucosaminyltransferase family protein)
- AT3G52060 (core-2/I-branching beta-1,6-N-acetylglucosaminyltransferase family protein)
- AT3G57380 (Glycosyltransferase family 61 protein)
- AT4G03340 (Core-2/I-branching beta-1,6-N-acetylglucosaminyltransferase family protein)
- AT4G25870 (Core-2/I-branching beta-1,6-N-acetylglucosaminyltransferase family protein)
- AT4G27480 (Core-2/I-branching beta-1,6-N-acetylglucosaminyltransferase family protein)
- AT4G32290 (Core-2/I-branching beta-1,6-N-acetylglucosaminyltransferase family protein)
- AT4G33590 (uncharacterized protein)
- AT5G11730 (Core-2/I-branching beta-1,6-N-acetylglucosaminyltransferase family protein)
- AT5G22070 (Core-2/I-branching beta-1,6-N-acetylglucosaminyltransferase family protein)
- GAUT10 (galacturonosyltransferase 10)
- GAUT12 (galacturonosyltransferase 12)
- GAUT13 (galacturonosyltransferase 13)
- GAUT14 (galacturonosyltransferase 14)
- GAUT15 (galacturonosyltransferase 15)
- GAUT3 (galacturonosyltransferase 3)
- GAUT4 (galacturonosyltransferase 4)
- GAUT6 (galacturonosyltransferase 6)
- GAUT7 (galacturonosyltransferase 7)
- GAUT9 (galacturonosyltransferase 9)
- GolS4 (galactinol synthase 4)
- GolS7 (galactinol synthase 7)
- LGT5 (los glycosyltransferase 5)
- PGSIP3 (plant glycogenin-like starch initiation protein 3)
- PGSIP6 (plant glycogenin-like starch initiation protein 6)
- UNE7 (Core-2/I-branching beta-1,6-N-acetylglucosaminyltransferase family protein)

Genes annotated directly: enables, IBA (20):
GALS1, AT1G38065, PGSIP7, GALS3, AT1G67880, GALS2, PGSIP8, AT5G14480, AT1G14970, AT3G27540, AT1G35510, AT1G27200, AT2G13290, AT3G01620, AT1G12990, AT1G38131, AT3G10630, AT1G73740, AT2G01480, AT3G27330
